GO term: hypothalamus cell differentiation
Species: Gallus gallus
Database: Gene Ontology annotations
Description: The differentiation of cells that will contribute to the structure and function of the hypothalamus.
Identifier: GO:0021979
Parent terms: is a cell differentiation; part of hypothalamus development
Child terms with annotated genes: hypothalamus gonadotrophin-releasing hormone neuron differentiation (2)
Aspect: biological process
Evidence codes: IEA electronic annotation

Genes annotated directly (1):
- PRDM13 (PR/SET domain 13): involved in, IEA

Further genes annotated to more specific terms (2):
SEMA3E, NRP2
